GO term: neural crest cell migration involved in autonomic nervous system development
Species: Sus scrofa
Database: Gene Ontology annotations
Description: Any neural crest cell migration that is involved in autonomic nervous system development.
Identifier: GO:1901166
Parent terms: is a neural crest cell migration; part of autonomic nervous system development
Aspect: biological process
Evidence codes: IBA biological aspect of ancestor; IEA electronic annotation

Genes annotated directly (2):
- SEMA3A (semaphorin 3A): involved in, IBA
- SEMA3F (semaphorin 3F): involved in, IBA; IEA

Genes annotated directly: involved in, IEA (4):
FN1, NRP1, NRP2, PHOX2B
